Organism: Mus musculus
Source: PANTHER Pathway, Enrichment Map gene sets
Note: members projected from human orthologs

Genes (22):
Gng7, Gnb3, Cnr1, Gnb4, Gnai3, Grm5, Grm1, Gnb2, Gng8, Plcb2, Cacna1a, Gng11, Gnai1, Cacna1b, Gnb1, Gng3, Gng4, Gnao1, Cacna1g, Gngt2, Plcb3, Plcb1

Pathway: Endogenous_cannabinoid_signaling
Identifier: P05730
